Organism: Saccharomyces cerevisiae S288C
Source: Gene Ontology annotations
Aspect: biological process
Evidence codes: IBA biological aspect of ancestor

Genes annotated directly (1):
- YBR053C (regucalcin): involved in, IBA

Further genes annotated to more specific terms (2):
- PHO85 (cyclin-dependent serine/threonine-protein kinase PHO85)
- PHO80 (Pho80p)

GO term: regulation of calcium-mediated signaling
Any process that modulates the frequency, rate or extent of calcium-mediated signaling, the process in which a cell uses calcium ions to convert an extracellular signal into a response.
Identifier: GO:0050848
Synonyms: regulation of calcium-mediated signalling
Parent terms: is a regulation of intracellular signal transduction
Regulates: regulates calcium-mediated signaling
Child terms with annotated genes: negative regulation of calcium-mediated signaling (2)
